# SMAD1 (SMAD family member 1) (part 2 of 6)

Organism: Homo sapiens
Source: GTRD 20.06
Method: at least one ChIP-seq meta-cluster of the factor in the promoter, -1000 to +100 bp from the transcription start site

Bound genes, continued:
CDC27, CDC37, CDC37L1, CDC37L1-DT, CDC40, CDC42, CDC42BPA, CDC42BPB, CDC42BPG, CDC42EP2, CDC42EP3, CDC42EP4, CDC42EP5, CDC42SE1, CDC42SE2, CDC45, CDC50A, CDC6, CDC7, CDC73, CDCA2, CDCA4, CDCA5, CDCA7, CDCA8,
CDCP2, CDH1, CDH10, CDH11, CDH13-AS2, CDH22, CDH23, CDH24, CDH3-AS1, CDH5, CDH8, CDH9, CDHR2, CDHR3, CDIP1, CDIPT, CDIPTOSP, CDK1, CDK10, CDK11A, CDK11B, CDK12, CDK13, CDK14, CDK15,
CDK16, CDK17, CDK18, CDK19, CDK2, CDK2AP1, CDK2AP2, CDK4, CDK5, CDK5P1, CDK5R2, CDK5RAP1, CDK5RAP2, CDK5RAP3, CDK6, CDK6-AS1, CDK7, CDK8, CDK9, CDKAL1, CDKL1, CDKL3, CDKL4, CDKN1A, CDKN1B,
CDKN1C, CDKN2A, CDKN2AIP, CDKN2C, CDKN2D, CDKN3, CDON, CDR2, CDR2-DT, CDR2L, CDRT4, CDS2, CDT1, CDV3, CDX2, CDYL, CDYL-AS1, CEACAM1, CEACAM16-AS1, CEACAM19, CEACAM21, CEACAM3, CEACAM4, CEBPB, CEBPB-AS1,
CEBPE, CEBPG, CECR2, CECR3, CELA2A, CELF1, CELF2, CELF3, CELF5, CELSR1, CELSR3, CEMIP2, CENATAC, CENPA, CENPBD1P, CENPE, CENPF, CENPH, CENPI, CENPK, CENPL, CENPM, CENPN, CENPO, CENPP,
CENPQ, CENPS, CENPS-CORT, CENPT, CENPU, CENPV, CENPW, CENPX, CEP104, CEP112, CEP128, CEP131, CEP135, CEP152, CEP164, CEP164P1, CEP170, CEP19, CEP192, CEP20, CEP250, CEP290, CEP350, CEP43, CEP44,
CEP55, CEP57, CEP57L1, CEP63, CEP68, CEP70, CEP72, CEP76, CEP78, CEP83, CEP83-DT, CEP85, CEP85L, CEP89, CEP95, CEPT1, CER1, CERCAM, CERK, CEROX1, CERS2, CERS4, CERS5, CERS6, CES1,
CES3, CES5A, CETN3, CETN3-AS1, CFAP119, CFAP126, CFAP161, CFAP184, CFAP20, CFAP20DC-AS1, CFAP210, CFAP221, CFAP251, CFAP263, CFAP276, CFAP298, CFAP298-TCP10L, CFAP410, CFAP418, CFAP45, CFAP52, CFAP54, CFAP58, CFAP58-DT, CFAP61,
CFAP65, CFAP68, CFAP69, CFAP74, CFAP90, CFAP91, CFAP96, CFAP97, CFAP97D1, CFDP1, CFH, CFL1, CFL1P1, CFL2, CFLAR, CFLAR-AS1, CFP, CGGBP1, CGN, CGRRF1, CHAC1, CHAF1A, CHAMP1, CHCHD1, CHCHD10,
CHCHD2, CHCHD2P1, CHCHD3, CHCHD4, CHCHD5, CHCHD6, CHCHD7, CHCT1, CHD1, CHD2, CHD4, CHD6, CHD7, CHD8, CHD9, CHEK1, CHEK2, CHERP, CHFR, CHGB, CHI3L1, CHI3L2, CHIC2, CHID1, CHILL1,
CHIT1, CHKA, CHKB, CHKB-DT, CHLSN, CHM, CHML, CHMP1A, CHMP1B, CHMP2A, CHMP2B, CHMP3, CHMP4A, CHMP4B, CHMP4C, CHMP5, CHMP6, CHMP7, CHN1, CHN2, CHP2, CHPF, CHPF2, CHPT1, CHRAC1,
CHRD, CHRM1-AS1, CHRM3, CHRM3-AS2, CHRNA1, CHRNA5, CHRNA6, CHRNA7, CHRNE, CHRNG, CHROMR, CHST10, CHST11, CHST12, CHST2, CHST3, CHSY1, CHTF18, CHTF8, CHUK, CIAO3, CIAPIN1, CIB1, CIB2, CIB4,
CIBAR1, CIBAR1-DT, CIC, CIDEB, CIDECP1, CIITA, CILK1, CILP, CIMAP1B, CIMAP1C, CIMIP2C, CIMIP4, CIMIP5, CIMIP6, CIMIP7, CINP, CIP2A, CIPC, CIRBP, CIRSR, CISD2, CISD3, CISH, CISTR, CIT,
CITED2, CIZ1, CKAP2, CKAP2-DT, CKAP2L, CKAP4, CKAP5, CKB, CKLF, CKLF-CMTM1, CKMT2-AS1, CKS1B, CKS2, CLASP1, CLASP2, CLASRP, CLBA1, CLC, CLCC1, CLCF1, CLCN3, CLCN7, CLDN10, CLDN12, CLDN14-AS1,
CLDN23, CLDN4, CLDN5, CLDN6, CLDND1, CLEC10A, CLEC12A, CLEC12B, CLEC14A, CLEC16A, CLEC17A, CLEC2B, CLEC2D, CLEC4A, CLEC4D, CLEC4E, CLEC4G, CLEC4OP, CLEC7A, CLIC1, CLIC2, CLIC3, CLIC4, CLINT1, CLIP1,
CLIP2, CLK1, CLK2, CLK3, CLK4, CLMN, CLMP, CLN3, CLN5, CLN6, CLN8, CLNS1A, CLOCK, CLP1, CLPB, CLPTM1, CLPTM1L, CLPX, CLRN3, CLSPN, CLSTN1, CLSTN3, CLTA, CLTB, CLTC,
CLTCL1, CLU, CLUH, CLUHP3, CLUL1, CLYBL, CLYBL-AS2, CMA1, CMAHP, CMBL, CMC1, CMC2, CMIP, CMKLR2, CMPK1, CMPK2, CMTM3, CMTM4, CMTM5, CMTM6, CMTM8, CMTR1, CMTR2, CNBD2, CNBP,
CNDP2, CNEP1R1, CNGA3, CNGA4, CNIH1, CNIH2, CNIH3, CNKSR3, CNN1, CNN2, CNN3, CNNM2, CNNM3, CNNM4, CNOT1, CNOT10, CNOT11, CNOT12, CNOT2, CNOT6, CNOT6L, CNOT7, CNOT8, CNOT9, CNP,
CNPPD1, CNPY1, CNPY3, CNR1, CNRIP1, CNST, CNTN2, CNTN3, CNTN4, CNTN5, CNTN6, CNTNAP4, CNTRL, COA1, COA4, COA5, COA6, COA6-AS1, COA7, COA8, COASY, COBLL1, COCH, COG1, COG2,
COG3, COG4, COG5, COG6, COG7, COG8, COIL, COL12A1, COL14A1, COL16A1, COL17A1, COL18A1-AS2, COL19A1, COL1A1, COL20A1, COL23A1, COL25A1, COL27A1, COL4A2, COL6A3, COL6A4P1, COL6A5, COL7A1, COL9A1, COL9A2,
COL9A3, COLEC11, COLGALT1, COLGALT2, COLQ, COMMD1, COMMD10, COMMD2, COMMD3, COMMD3-BMI1, COMMD5, COMMD6, COMMD7, COMMD8, COMT, COMTD1, COP1, COPA, COPB1, COPB2, COPB2-DT, COPE, COPG1, COPG2, COPS2,
COPS3, COPS4, COPS5, COPS6, COPS7A, COPS7B, COPS8, COPS8-DT, COPZ1, COQ10A, COQ10B, COQ2, COQ3, COQ4, COQ5, COQ6, COQ7, COQ7-DT, COQ8A, COQ8B, COQ9, CORO1A, CORO1B, CORO1C, CORO2A,
CORO2B, CORO6, CORO7, CORO7-PAM16, COTL1, COX14, COX15, COX16, COX17, COX18, COX20, COX4I1, COX5A, COX5B, COX6A1, COX6B1, COX6CP5, COX6CP7, COX7A2L, COX7C, COX8A, COXFA4, COXFA4L2, COXFA4L3, CP,
CPA3, CPA6, CPAMD8, CPAP, CPB1, CPB2-AS1, CPD, CPE, CPEB1, CPEB1-AS1, CPEB2, CPEB2-DT, CPEB3, CPEB4, CPED1, CPLANE2, CPM, CPNE1, CPNE2, CPNE4, CPNE5, CPNE7, CPNE8, CPOX, CPPED1,
CPQ, CPS1, CPSF1, CPSF2, CPSF3, CPSF4, CPSF6, CPSF7, CPT2, CPTP, CPVL, CPXM1, CR1, CR1L, CRABP2, CRACD, CRACDL, CRACR2A, CRADD, CRAMP1, CRAT, CRB1, CRBN, CRCP, CREB1,
CREB3, CREB3L1, CREB3L2-AS1, CREB3L3, CREB3L4, CREB5, CREBBP, CREBL2, CREBRF, CREBZF, CREG1, CRELD1, CRELD2, CREM, CRHR1, CRIM1, CRIP1, CRIP2, CRIPT, CRIPTO, CRISP1, CRISPLD1, CRISPLD2, CRK, CRKL,
CRLF1, CRLF2, CRLF3, CRLS1, CRMP1, CRNKL1, CROCCP2, CROCCP3, CROT, CRPPA, CRPPA-AS1, CRTAM, CRTAP, CRTC3, CRTC3-AS1, CRY1, CRY2, CRYAB, CRYBA4, CRYBB2P1, CRYBG1, CRYBG2, CRYBG3, CRYGN, CRYGS,
CRYL1, CRYM, CRYZ, CRYZL1, CRYZL2P-SEC16B, CS, CSAD, CSDE1, CSE1L, CSE1L-DT, CSF1, CSF1R, CSF2RA, CSF2RB, CSF3, CSF3R, CSGALNACT1, CSGALNACT2, CSGALNACT2-DT, CSHL1, CSK, CSKMT, CSMD1, CSMD2, CSMD3,
CSNK1A1, CSNK1D, CSNK1E, CSNK1G1, CSNK1G2, CSNK1G3, CSNK2A1, CSNK2A2, CSNK2B, CSPG5, CSPP1, CSRNP1, CSRNP2, CSRP3, CST13P, CST3, CST7, CST9, CSTA, CSTF1, CSTF2, CSTF2T, CSTF3, CSTF3-DT, CSTPP1,
CT66, CT69, CT75, CTB-30L5.1, CTBP1, CTBP1-DT, CTBP2, CTBS, CTC1, CTCF, CTCFL, CTDNEP1, CTDSP1, CTDSP2, CTDSPL, CTDSPL2, CTH, CTIF, CTNNA1, CTNNA1-AS1, CTNNA2, CTNNA3, CTNNAL1, CTNNB1, CTNNBIP1,
CTNNBL1, CTNND1, CTNND2, CTNS, CTPS1, CTPS2, CTR9, CTRB1, CTSA, CTSB, CTSC, CTSD, CTSE, CTSG, CTSH, CTSK, CTSL, CTSO, CTSS, CTSV, CTSZ, CTTN, CTTNBP2, CTTNBP2NL, CTU1,
CTU2, CTXN1, CUEDC1, CUEDC2, CUL1, CUL2, CUL3, CUL4A, CUL4B, CUL5, CUL7, CUL9, CUTA, CUTALP, CUTC, CUX1, CUX2, CWC15, CWC22, CWC25, CWC27, CWF19L1, CWF19L2, CWH43, CX3CR1,
CXADR, CXCL16, CXCL2, CXCL8, CXCR2, CXCR3, CXCR4, CXXC1, CXXC4, CXXC4-AS1, CXXC5, CXXC5-AS1, CYB561, CYB561A3, CYB561D1, CYB5B, CYB5D1, CYB5D2, CYB5R2, CYB5R3, CYB5R4, CYB5R5, CYBA, CYBC1, CYBRD1,
CYC1, CYCS, CYFIP1, CYFIP2, CYGB, CYLD, CYP11A1, CYP17A1, CYP1A1, CYP1B1-AS1, CYP20A1, CYP24A1, CYP26B1, CYP27B1, CYP2AB1P, CYP2E1, CYP2R1, CYP2S1, CYP2U1, CYP3A5, CYP4F3, CYP4F36P, CYP51A1, CYP51A1-AS1, CYREN,
CYRIB, CYS1, CYSLTR1, CYSLTR2, CYSTM1, CYTH1, CYTH2, CYTH4, CYTIP, CYTOR, CYYR1-AS1, CZIB, CZIB-DT, D21S2088E, DAAM1, DAB1, DAB2, DAB2IP, DACT1, DACT2, DAD1, DAG1, DAGLA, DAGLB, DALRD3,
DANCR, DAND5, DAOA, DAP, DAP-DT, DAP3, DAPK1, DAPK2, DAPK3, DAPP1, DARS1, DARS1-AS1, DARS2, DAW1, DAXX, DAZAP1, DAZAP2, DAZL, DBF4, DBF4B, DBI, DBN1, DBNDD1, DBNDD2, DBNL,
DBP, DBT, DBX2, DCAF1, DCAF10, DCAF11, DCAF12, DCAF13, DCAF16, DCAF17, DCAF4, DCAF5, DCAF6, DCAF7, DCAF8, DCAF8-DT, DCAKD, DCBLD1, DCBLD2, DCDC1, DCHS2, DCK, DCLK1, DCLK2, DCLK3,
DCLRE1B, DCLRE1C, DCP1A, DCP1B, DCP2, DCPH1, DCSTAMP, DCTD, DCTN2, DCTN4, DCTN5, DCTN6, DCTN6-DT, DCTPP1, DCUN1D2, DCUN1D3, DCUN1D4, DCUN1D5, DCXR, DCXR-DT, DDA1, DDAH2, DDB1, DDB2, DDHD1,
DDHD1-DT, DDHD2, DDI2, DDIAS, DDIT3, DDIT4, DDIT4-AS1, DDIT4L, DDOST, DDR1, DDX1, DDX11, DDX11-AS1, DDX11L10, DDX11L2, DDX17, DDX18, DDX19A, DDX19A-DT, DDX19B, DDX21, DDX23, DDX24, DDX25, DDX27,
DDX28, DDX31, DDX39A, DDX39B, DDX39B-AS1, DDX3P2, DDX3X, DDX41, DDX42, DDX46, DDX47, DDX49, DDX5, DDX50, DDX51, DDX52, DDX54, DDX55, DDX56, DDX59, DDX59-AS1, DDX6, DDX60, DDX60L, DEAF1,
DECR1, DECR2, DEDD, DEDD2, DEF6, DEF8, DEFB121, DEGS1, DEK, DELE1, DELEC1, DENND10, DENND11, DENND1A, DENND1B, DENND1C, DENND2A, DENND2B, DENND2D, DENND3, DENND3-AS1, DENND4A, DENND4B, DENND5A, DENND5B,
DENND5B-AS1, DENND6A, DENND6A-DT, DENND6B, DENR, DEPDC1, DEPDC1-AS2, DEPDC1B, DEPDC4, DEPDC5, DEPDC7, DEPP1, DERA, DERL1, DERL2, DERL3, DESI1, DESI2, DET1, DFFA, DFFB, DGAT1, DGAT2, DGAT2-DT, DGAT2L7P,
DGCR2, DGCR5-1, DGCR6L, DGCR8, DGKA, DGKD, DGKE, DGKG, DGKH, DGKI, DGKQ, DGKZ, DGLUCY, DGUOK, DGUOK-AS1, DHDDS, DHFR, DHFR2, DHODH, DHPS, DHRS11, DHRS12, DHRS13, DHRS3, DHRS4-AS1,
DHRS4L1, DHRS4L2, DHRS7B, DHRS9, DHTKD1, DHX15, DHX16, DHX29, DHX30, DHX32, DHX33, DHX34, DHX36, DHX38, DHX40, DHX8, DHX9, DIABLO, DIAPH1, DIAPH1-AS1, DIAPH3, DICER1, DICER1-AS1, DIDO1, DIMT1,
DIO2, DIP2A, DIP2B, DIP2C, DIPK1A, DIPK2A, DIRAS1, DIRAS2, DIRC3, DIS3, DIS3L, DIS3L-AS1, DIS3L2, DISC1, DISP1, DISP3, DIXDC1, DKC1, DKFZP434A062, DKK1, DKK2, DKK3, DKKL1, DLAT, DLC1,
DLEU2, DLG1, DLG1-AS1, DLG2, DLG4, DLGAP1, DLGAP1-AS3, DLGAP1-AS6, DLGAP4, DLGAP4-AS1, DLGAP5, DLL1, DLL3, DLL4, DLST, DLX1, DLX2-DT, DLX4, DLX6, DMAC2L, DMAP1, DMBX1, DMC1, DMD, DMGDH,
DMKN, DMRTA1, DMTF1, DMTF1-AS1, DMTN, DMWD, DMXL1, DMXL2, DNA2, DNAAF1, DNAAF11, DNAAF19, DNAAF3, DNAAF3-AS1, DNAAF4, DNAAF4-CCPG1, DNAAF5, DNAAF6, DNAAF8, DNAAF9, DNAH10, DNAH11, DNAH12, DNAH14, DNAH2,
DNAH3, DNAH7, DNAH9, DNAI4, DNAI7, DNAJA1, DNAJA2, DNAJA2-DT, DNAJA3, DNAJB1, DNAJB11, DNAJB12, DNAJB13, DNAJB14, DNAJB2, DNAJB4, DNAJB5, DNAJB6, DNAJB9, DNAJC1, DNAJC10, DNAJC11, DNAJC13, DNAJC14, DNAJC16,
DNAJC18, DNAJC19, DNAJC2, DNAJC21, DNAJC24, DNAJC25, DNAJC25-GNG10, DNAJC27, DNAJC27-AS1, DNAJC28, DNAJC3, DNAJC30, DNAJC4, DNAJC5, DNAJC6, DNAJC7, DNAJC8, DNAJC9, DNAJC9-AS1, DNAL1, DNAL4, DNALI1, DNASE1, DNASE1L1, DNASE2,
DNHD1, DNLZ, DNM1, DNM1L, DNM2, DNM3, DNMBP, DNMT1, DNMT3A, DNMT3B, DNPEP, DNPEP-AS1, DNPH1, DNTTIP1, DNTTIP2, DOC2A, DOCK10, DOCK11, DOCK2, DOCK3, DOCK4, DOCK5, DOCK6, DOCK7, DOCK7-DT,
DOCK8, DOCK9, DOK1, DOK2, DOK3, DOK4, DOK6, DOLK, DOLPP1, DONSON, DOP1A, DOP1B, DORIP1, DOT1L, DPAGT1, DPEP1, DPEP2, DPF1, DPF2, DPH2, DPH3, DPH5, DPH5-DT, DPH6, DPH6-DT,
DPH7, DPM1, DPM2, DPM3, DPP10, DPP3, DPP8, DPP9, DPP9-AS1, DPPA2, DPPA4, DPPA4P2, DPY19L1, DPY19L2P3, DPY19L3, DPY19L3-DT, DPY19L4, DPY30, DPYD, DPYS, DPYSL2, DPYSL3, DQX1, DR1, DRAM1,
DRAM2, DRAP1, DRC10, DRC12, DRC2, DRC3, DRC4, DRC7, DRC8, DRC9, DRG1, DRG2, DRGX, DROSHA, DSCAML1, DSCR4, DSCR8, DSCR9, DSE, DSG1-AS1, DSG2, DSN1, DST, DSTN, DSTYK,
DTD1, DTD2, DTHD1, DTL, DTNA, DTNB, DTNBP1, DTWD1, DTWD2, DTX4, DTYMK, DUS1L, DUS2, DUS3L, DUS4L, DUSP1, DUSP10, DUSP11, DUSP12, DUSP14, DUSP16, DUSP18, DUSP2, DUSP21, DUSP22,
DUSP28, DUSP3, DUSP4, DUSP5, DUSP6, DUSP7, DUSP8, DUT, DUT-AS1, DUTP3, DVL1, DVL2, DVL3, DXO, DYM, DYNC1H1, DYNC1I1, DYNC1I2, DYNC1LI1, DYNC1LI2, DYNC1LI2-DT, DYNC2H1, DYNC2I2, DYNLL1, DYNLRB1,
DYNLT2, DYNLT2B, DYNLT4, DYRK1A, DYRK3, DYRK3-AS1, DYRK4, DYSF, DZANK1, DZIP1, DZIP3, E2F1, E2F2, E2F3, E2F4, E2F5, E2F6, E2F7, E2F8, E4F1, EAF1, EAF2, EAPP, EARS2, EBAG9,
EBAG9P1, EBPL, ECD, ECE1, ECE2, ECEL1P2, ECH1, ECHDC1, ECHDC2, ECI1, ECI2, ECI2-DT, ECPAS, ECSIT, ECT2, EDAR, EDC3, EDC4, EDEM1, EDEM2, EDF1, EDN1, EDNRA, EDRF1, EDRF1-DT,
EEA1, EED, EEF1A1, EEF1A1P23, EEF1A1P25, EEF1AKMT1, EEF1AKMT2, EEF1B2, EEF1D, EEF1E1, EEF1G, EEF2, EEF2K, EEFSEC, EEIG2, EEPD1, EFCAB11, EFCAB12, EFCAB13, EFCAB14, EFCAB7, EFEMP2, EFHB, EFHC1, EFHD2,
EFL1, EFNA3, EFNA4, EFNA4-EFNA3, EFNA5, EFNB1, EFNB2, EFNB3, EFR3A, EFR3B, EFS, EFTUD2, EGFL7, EGLN1, EGLN2, EGLN3, EGOT, EGR1, EGR2, EHBP1, EHBP1L1, EHD1, EHD2, EHD3, EHD4,
EHF, EHHADH, EHMT1, EHMT2, EID1, EID2, EIF1, EIF1AD, EIF1AX, EIF1B, EIF2A, EIF2AK1, EIF2AK2, EIF2AK3, EIF2AK3-DT, EIF2AK4, EIF2B1, EIF2B2, EIF2B3, EIF2B4, EIF2B5, EIF2D, EIF2S1, EIF2S2, EIF2S3,
EIF3A, EIF3B, EIF3D, EIF3E, EIF3F, EIF3G, EIF3H, EIF3I, EIF3J, EIF3J-DT, EIF3K, EIF3L, EIF3M, EIF4A1, EIF4A2, EIF4A3, EIF4B, EIF4E, EIF4E1B, EIF4E2, EIF4E3, EIF4ENIF1, EIF4G1, EIF4G2, EIF4G3,
EIF4H, EIF5, EIF5A, EIF5A2, EIF5B, EIF6, EIPR1, ELAC1, ELAC2, ELANE, ELAPOR1, ELAPOR2, ELAVL1, ELF1, ELF2, ELF3, ELF4, ELFN1-AS1, ELFN2, ELK1, ELK3, ELK4, ELL, ELL2, ELL3,
ELMO1, ELMOD2, ELMOD3, ELN-AS1, ELOA-AS1, ELOA2, ELOB, ELOC, ELOF1, ELOVL1, ELOVL2, ELOVL2-AS1, ELOVL3, ELOVL5, ELOVL6, ELOVL7, ELP1, ELP2, ELP3, ELP4, ELP5, ELP6, EMB, EMC1-AS1, EMC2,
EMC3, EMC4, EMC6, EMC8, EMC9, EMD, EME1, EME2, EMG1, EMG1-1, EMILIN2, EMILIN3, EML1, EML2, EML2-AS1, EML3, EML4, EML5, EML6, EMP3, EMX1, EMX2, EMX2OS, ENAH, ENC1,
ENDOD1, ENDOV, ENG, ENGASE, ENKD1, ENKUR, ENO1, ENO1-AS1, ENO3, ENOPH1, ENOSF1, ENOX2, ENPP3, ENPP4, ENSA, ENSG00000004866, ENSG00000063587, ENSG00000064489, ENSG00000100101, ENSG00000105793, ENSG00000105889, ENSG00000106540, ENSG00000111671, ENSG00000111780, ENSG00000111850,
ENSG00000115239, ENSG00000116957, ENSG00000119812, ENSG00000120341, ENSG00000120709, ENSG00000122043, ENSG00000124224, ENSG00000124593, ENSG00000126861, ENSG00000130703, ENSG00000133961, ENSG00000136315, ENSG00000139323, ENSG00000140650, ENSG00000141858, ENSG00000141979, ENSG00000142539, ENSG00000144455, ENSG00000145075, ENSG00000145391, ENSG00000145979, ENSG00000148362, ENSG00000149557, ENSG00000151067, ENSG00000151327,
ENSG00000152926, ENSG00000154874, ENSG00000156273, ENSG00000158169, ENSG00000158747, ENSG00000159216, ENSG00000162840, ENSG00000163156, ENSG00000163602, ENSG00000164053, ENSG00000164616, ENSG00000165121, ENSG00000166272, ENSG00000166848, ENSG00000167774, ENSG00000169084, ENSG00000169093, ENSG00000170919, ENSG00000171570, ENSG00000173366, ENSG00000175779, ENSG00000176124, ENSG00000176659, ENSG00000176700, ENSG00000177337,
ENSG00000177822, ENSG00000178082, ENSG00000178458, ENSG00000178636, ENSG00000178734, ENSG00000178882, ENSG00000179038, ENSG00000179082, ENSG00000179362, ENSG00000180385, ENSG00000181135, ENSG00000181222, ENSG00000181227, ENSG00000181355, ENSG00000182057, ENSG00000182621, ENSG00000183514, ENSG00000183586, ENSG00000183674, ENSG00000184220, ENSG00000185168, ENSG00000186047, ENSG00000186152, ENSG00000186184, ENSG00000186301,
ENSG00000186369, ENSG00000186448, ENSG00000186854, ENSG00000187534, ENSG00000187695, ENSG00000188002, ENSG00000188086, ENSG00000188223, ENSG00000188280, ENSG00000188850, ENSG00000196096, ENSG00000196266, ENSG00000196295, ENSG00000196301, ENSG00000196605, ENSG00000196741, ENSG00000196826, ENSG00000197099, ENSG00000197182, ENSG00000197376, ENSG00000197536, ENSG00000197912, ENSG00000197943, ENSG00000198106, ENSG00000198211,
ENSG00000198923, ENSG00000198948, ENSG00000200084, ENSG00000200488, ENSG00000201533, ENSG00000201581, ENSG00000201628, ENSG00000202360, ENSG00000203321, ENSG00000203441, ENSG00000203497, ENSG00000203546, ENSG00000203706, ENSG00000203709, ENSG00000203761, ENSG00000203804, ENSG00000204053, ENSG00000204055, ENSG00000204685, ENSG00000204709, ENSG00000205056, ENSG00000205105, ENSG00000205464, ENSG00000205534, ENSG00000205622,
ENSG00000205625, ENSG00000205716, ENSG00000205794, ENSG00000206120, ENSG00000206145, ENSG00000206417, ENSG00000206549, ENSG00000206828, ENSG00000212127, ENSG00000212528, ENSG00000213016, ENSG00000213025, ENSG00000213060, ENSG00000213148, ENSG00000213160, ENSG00000213228, ENSG00000213560, ENSG00000213594, ENSG00000213711, ENSG00000213735, ENSG00000213888, ENSG00000213904, ENSG00000213999, ENSG00000214106, ENSG00000214145,
ENSG00000214189, ENSG00000214264, ENSG00000214283, ENSG00000214347, ENSG00000214369, ENSG00000214533, ENSG00000214646, ENSG00000214727, ENSG00000214759, ENSG00000214772, ENSG00000214900, ENSG00000215067, ENSG00000215154, ENSG00000215177, ENSG00000215296, ENSG00000215440, ENSG00000215447, ENSG00000215483, ENSG00000215838, ENSG00000215878, ENSG00000216378, ENSG00000216519, ENSG00000216621, ENSG00000216775, ENSG00000217078,
ENSG00000217094, ENSG00000217746, ENSG00000217801, ENSG00000217862, ENSG00000218018, ENSG00000218180, ENSG00000218582, ENSG00000219928, ENSG00000219986, ENSG00000219993, ENSG00000220131, ENSG00000220204, ENSG00000220412, ENSG00000220748, ENSG00000220871, ENSG00000221031, ENSG00000221406, ENSG00000221562, ENSG00000221990, ENSG00000223419, ENSG00000223458, ENSG00000223473, ENSG00000223478, ENSG00000223503, ENSG00000223508,
ENSG00000223635, ENSG00000223653, ENSG00000223725, ENSG00000223741, ENSG00000223745, ENSG00000223768, ENSG00000223782, ENSG00000223847, ENSG00000223866, ENSG00000223910, ENSG00000223935, ENSG00000224027, ENSG00000224032, ENSG00000224043, ENSG00000224063, ENSG00000224086, ENSG00000224093, ENSG00000224157, ENSG00000224220, ENSG00000224302, ENSG00000224311, ENSG00000224321, ENSG00000224407, ENSG00000224418, ENSG00000224459,
ENSG00000224467, ENSG00000224505, ENSG00000224579, ENSG00000224616, ENSG00000224647, ENSG00000224669, ENSG00000224727, ENSG00000224786, ENSG00000224897, ENSG00000224988, ENSG00000225063, ENSG00000225098, ENSG00000225165, ENSG00000225173, ENSG00000225193, ENSG00000225205, ENSG00000225216, ENSG00000225253, ENSG00000225264, ENSG00000225365, ENSG00000225398, ENSG00000225422, ENSG00000225446, ENSG00000225506, ENSG00000225510,
ENSG00000225511, ENSG00000225513, ENSG00000225650, ENSG00000225675, ENSG00000225715, ENSG00000225727, ENSG00000225760, ENSG00000225779, ENSG00000225850, ENSG00000225880, ENSG00000225914, ENSG00000225975, ENSG00000225979, ENSG00000225981, ENSG00000226043, ENSG00000226048, ENSG00000226054, ENSG00000226074, ENSG00000226133, ENSG00000226200, ENSG00000226239, ENSG00000226314, ENSG00000226419, ENSG00000226435, ENSG00000226440,
ENSG00000226445, ENSG00000226468, ENSG00000226515, ENSG00000226570, ENSG00000226664, ENSG00000226756, ENSG00000226773, ENSG00000226803, ENSG00000226819, ENSG00000226822, ENSG00000226840, ENSG00000226853, ENSG00000226864, ENSG00000226912, ENSG00000226944, ENSG00000226968, ENSG00000227008, ENSG00000227014, ENSG00000227028, ENSG00000227036, ENSG00000227097, ENSG00000227118, ENSG00000227141, ENSG00000227176, ENSG00000227245,
ENSG00000227271, ENSG00000227398, ENSG00000227432, ENSG00000227454, ENSG00000227482, ENSG00000227492, ENSG00000227540, ENSG00000227543, ENSG00000227589, ENSG00000227671, ENSG00000227702, ENSG00000227706, ENSG00000227755, ENSG00000227775, ENSG00000227790, ENSG00000227799, ENSG00000227813, ENSG00000227925, ENSG00000227938, ENSG00000227946, ENSG00000228007, ENSG00000228015, ENSG00000228043, ENSG00000228044, ENSG00000228056,
ENSG00000228065, ENSG00000228144, ENSG00000228154, ENSG00000228175, ENSG00000228225, ENSG00000228236, ENSG00000228242, ENSG00000228261, ENSG00000228262, ENSG00000228265, ENSG00000228274, ENSG00000228275, ENSG00000228288, ENSG00000228289, ENSG00000228293, ENSG00000228323, ENSG00000228327, ENSG00000228340, ENSG00000228350, ENSG00000228393, ENSG00000228432, ENSG00000228512, ENSG00000228624, ENSG00000228626, ENSG00000228687,
ENSG00000228737, ENSG00000228750, ENSG00000228780, ENSG00000228791, ENSG00000228839, ENSG00000228848, ENSG00000228917, ENSG00000228918, ENSG00000228933, ENSG00000228938, ENSG00000228952, ENSG00000228956, ENSG00000229017, ENSG00000229143, ENSG00000229204, ENSG00000229228, ENSG00000229276, ENSG00000229291, ENSG00000229365, ENSG00000229388, ENSG00000229401, ENSG00000229407, ENSG00000229498, ENSG00000229539, ENSG00000229647,
ENSG00000229666, ENSG00000229715, ENSG00000229766, ENSG00000229782, ENSG00000229792, ENSG00000229862, ENSG00000229922, ENSG00000229931, ENSG00000229947, ENSG00000229970, ENSG00000229989, ENSG00000230021, ENSG00000230084, ENSG00000230138, ENSG00000230140, ENSG00000230155, ENSG00000230185, ENSG00000230258, ENSG00000230290, ENSG00000230295, ENSG00000230310, ENSG00000230313, ENSG00000230428, ENSG00000230434, ENSG00000230438,
ENSG00000230515, ENSG00000230530, ENSG00000230570, ENSG00000230585, ENSG00000230612, ENSG00000230634, ENSG00000230641, ENSG00000230647, ENSG00000230658, ENSG00000230690, ENSG00000230710, ENSG00000230731, ENSG00000230813, ENSG00000230820, ENSG00000230832, ENSG00000230910, ENSG00000230955, ENSG00000231017, ENSG00000231027, ENSG00000231150, ENSG00000231154, ENSG00000231170, ENSG00000231188, ENSG00000231196, ENSG00000231207,
ENSG00000231265, ENSG00000231276, ENSG00000231294, ENSG00000231304, ENSG00000231369, ENSG00000231392, ENSG00000231441, ENSG00000231471, ENSG00000231547, ENSG00000231747, ENSG00000231770, ENSG00000231793, ENSG00000231799, ENSG00000231808, ENSG00000231827, ENSG00000231856, ENSG00000231881, ENSG00000231916, ENSG00000231933, ENSG00000231991, ENSG00000232022, ENSG00000232065, ENSG00000232098, ENSG00000232104, ENSG00000232118,
ENSG00000232185, ENSG00000232200, ENSG00000232212, ENSG00000232298, ENSG00000232354, ENSG00000232412, ENSG00000232455, ENSG00000232486, ENSG00000232504, ENSG00000232532, ENSG00000232546, ENSG00000232663, ENSG00000232698, ENSG00000232743, ENSG00000232788, ENSG00000232807, ENSG00000232874, ENSG00000232897, ENSG00000232909, ENSG00000232912, ENSG00000232947, ENSG00000232963, ENSG00000232983, ENSG00000233038, ENSG00000233058,
ENSG00000233081, ENSG00000233098, ENSG00000233117, ENSG00000233203, ENSG00000233225, ENSG00000233236, ENSG00000233246, ENSG00000233264, ENSG00000233352, ENSG00000233396, ENSG00000233410, ENSG00000233492, ENSG00000233509, ENSG00000233529, ENSG00000233547, ENSG00000233613, ENSG00000233626, ENSG00000233664, ENSG00000233672, ENSG00000233684, ENSG00000233708, ENSG00000233723, ENSG00000233730, ENSG00000233797, ENSG00000233806,
ENSG00000233825, ENSG00000233858, ENSG00000233860, ENSG00000233871, ENSG00000233902, ENSG00000233937, ENSG00000233975, ENSG00000234060, ENSG00000234061, ENSG00000234076, ENSG00000234142, ENSG00000234159, ENSG00000234174, ENSG00000234177, ENSG00000234207, ENSG00000234233, ENSG00000234282, ENSG00000234283, ENSG00000234336, ENSG00000234350, ENSG00000234373, ENSG00000234509, ENSG00000234521, ENSG00000234678, ENSG00000234690,
ENSG00000234771, ENSG00000234775, ENSG00000234784, ENSG00000234928, ENSG00000235010, ENSG00000235013, ENSG00000235021, ENSG00000235035, ENSG00000235042, ENSG00000235058, ENSG00000235079, ENSG00000235115, ENSG00000235121, ENSG00000235151, ENSG00000235166, ENSG00000235189, ENSG00000235214, ENSG00000235237, ENSG00000235297, ENSG00000235319, ENSG00000235354, ENSG00000235369, ENSG00000235371, ENSG00000235494, ENSG00000235497,
ENSG00000235501, ENSG00000235513, ENSG00000235525, ENSG00000235549, ENSG00000235734, ENSG00000235888, ENSG00000235910, ENSG00000235924, ENSG00000235944, ENSG00000235945, ENSG00000235988, ENSG00000236008, ENSG00000236021, ENSG00000236056, ENSG00000236172, ENSG00000236200, ENSG00000236255, ENSG00000236269, ENSG00000236278, ENSG00000236307, ENSG00000236318, ENSG00000236333, ENSG00000236352, ENSG00000236514, ENSG00000236519,
ENSG00000236617, ENSG00000236790, ENSG00000236894, ENSG00000236953, ENSG00000237004, ENSG00000237021, ENSG00000237054, ENSG00000237073, ENSG00000237074, ENSG00000237092, ENSG00000237094, ENSG00000237126, ENSG00000237137, ENSG00000237138, ENSG00000237139, ENSG00000237158, ENSG00000237166, ENSG00000237193, ENSG00000237234, ENSG00000237263, ENSG00000237276, ENSG00000237298, ENSG00000237352, ENSG00000237436, ENSG00000237453,
ENSG00000237499, ENSG00000237517, ENSG00000237525, ENSG00000237585, ENSG00000237609, ENSG00000237620, ENSG00000237643, ENSG00000237663, ENSG00000237685, ENSG00000237753, ENSG00000237797, ENSG00000237879, ENSG00000237923, ENSG00000237945, ENSG00000237947, ENSG00000238018, ENSG00000238045, ENSG00000238123, ENSG00000238132, ENSG00000238221, ENSG00000238279, ENSG00000238290, ENSG00000238344, ENSG00000239445, ENSG00000239523,
ENSG00000239528, ENSG00000239569, ENSG00000239641, ENSG00000239659, ENSG00000239828, ENSG00000239899, ENSG00000239944, ENSG00000239969, ENSG00000239985, ENSG00000239995, ENSG00000240063, ENSG00000240216, ENSG00000240219, ENSG00000240429, ENSG00000240524, ENSG00000240535, ENSG00000240790, ENSG00000240875, ENSG00000241146, ENSG00000241383, ENSG00000241573, ENSG00000241690, ENSG00000241695, ENSG00000241907, ENSG00000241990,
ENSG00000241991, ENSG00000242073, ENSG00000242162, ENSG00000242242, ENSG00000242244, ENSG00000242262, ENSG00000242308, ENSG00000242337, ENSG00000242444, ENSG00000242507, ENSG00000242735, ENSG00000242770, ENSG00000243022, ENSG00000243193, ENSG00000243368, ENSG00000243440, ENSG00000243491, ENSG00000243494, ENSG00000243766, ENSG00000243832, ENSG00000244036, ENSG00000244167, ENSG00000244239, ENSG00000244300, ENSG00000244301,
ENSG00000244513, ENSG00000244573, ENSG00000244619, ENSG00000244627, ENSG00000244668, ENSG00000244879, ENSG00000245059, ENSG00000245112, ENSG00000245281, ENSG00000245322, ENSG00000245330, ENSG00000245468, ENSG00000245526, ENSG00000245552, ENSG00000245694, ENSG00000245750, ENSG00000245768, ENSG00000245904, ENSG00000245910, ENSG00000245958, ENSG00000246115, ENSG00000246250, ENSG00000246263, ENSG00000246323, ENSG00000246560,
ENSG00000246877, ENSG00000246889, ENSG00000247199, ENSG00000247317, ENSG00000247324, ENSG00000247570, ENSG00000247699, ENSG00000247844, ENSG00000248101, ENSG00000248121, ENSG00000248127, ENSG00000248161, ENSG00000248235, ENSG00000248275, ENSG00000248278, ENSG00000248351, ENSG00000248493, ENSG00000248503, ENSG00000248538, ENSG00000248539, ENSG00000248652, ENSG00000248682, ENSG00000248727, ENSG00000248740, ENSG00000248821,
ENSG00000248884, ENSG00000248925, ENSG00000248926, ENSG00000248986, ENSG00000248993, ENSG00000248996, ENSG00000249057, ENSG00000249069, ENSG00000249085, ENSG00000249096, ENSG00000249141, ENSG00000249152, ENSG00000249157, ENSG00000249189, ENSG00000249240, ENSG00000249249, ENSG00000249262, ENSG00000249307, ENSG00000249333, ENSG00000249345, ENSG00000249372, ENSG00000249378, ENSG00000249406, ENSG00000249423, ENSG00000249494,
ENSG00000249519, ENSG00000249572, ENSG00000249599, ENSG00000249650, ENSG00000249673, ENSG00000249679, ENSG00000249738, ENSG00000249740, ENSG00000249741, ENSG00000249786, ENSG00000249819, ENSG00000249846, ENSG00000249881, ENSG00000249887, ENSG00000249898, ENSG00000250027, ENSG00000250061, ENSG00000250068, ENSG00000250129, ENSG00000250156, ENSG00000250159, ENSG00000250195, ENSG00000250222, ENSG00000250243, ENSG00000250264,
ENSG00000250299, ENSG00000250341, ENSG00000250346, ENSG00000250362, ENSG00000250496, ENSG00000250508, ENSG00000250529, ENSG00000250600, ENSG00000250602, ENSG00000250622, ENSG00000250629, ENSG00000250644, ENSG00000250692, ENSG00000250727, ENSG00000250762, ENSG00000250900, ENSG00000250910, ENSG00000250929, ENSG00000250938, ENSG00000250986, ENSG00000251003, ENSG00000251015, ENSG00000251079, ENSG00000251131, ENSG00000251151,
ENSG00000251279, ENSG00000251296, ENSG00000251298, ENSG00000251301, ENSG00000251317, ENSG00000251357, ENSG00000251396, ENSG00000251445, ENSG00000251450, ENSG00000251455, ENSG00000251458, ENSG00000251508, ENSG00000251516, ENSG00000251535, ENSG00000251537, ENSG00000251569, ENSG00000251604, ENSG00000251614, ENSG00000251675, ENSG00000251682, ENSG00000251940, ENSG00000252011, ENSG00000252139, ENSG00000252211, ENSG00000252408
